# primary angle-closure glaucoma

Organism: Homo sapiens
Source: Alliance of Genome Resources disease annotations
Evidence codes: IAGP association of genotype and phenotype; IEP expression pattern

An angle-closure glaucoma characterized by closure of the anterior chamber angle by an intrinsic defect such that aqueous outflow is blocked and the intraocular pressure becomes inappropriately elevated leading to optic nerve damage and visual field loss. Primary angle-closure glaucoma has symptom progressive peripheral vision loss, decreased vision, and pain, redness, and headache in acute cases. Primary angle closure glaucoma can be caused by anatomically narrow angle, defects in the trabecular meshwork, and iris abnormalities. Primary angle-closure glaucoma has a strong genetic component.

Associated genes (4):
- MYRF (myelin regulatory factor): implicated, IAGP PMID:36129575
- ANAPC2 (anaphase promoting complex subunit 2): marker, IEP PMID:29332228
- COL18A1 (collagen type XVIII alpha 1 chain): implicated, IAGP
- ACVR1 (activin A receptor type 1): implicated, IAGP PMID:32641001

Identifier: DOID:1405
Synonyms: HEREDITARY GLAUCOMA, PRIMARY CLOSED-ANGLE; PCAG; primary closed-angle glaucoma
Parent terms: is a angle-closure glaucoma
